Organism: Xenopus laevis
Source: Gene Ontology annotations
Aspect: biological process
Evidence codes: IMP mutant phenotype

Genes annotated directly (1):
- tbx20.L (T-box 20 L homeolog): acts upstream of or within, IMP PMID:14550786

GO term: lateral mesoderm formation
The process that gives rise to the lateral mesoderm. This process pertains to the initial formation of the structure from unspecified parts.
Identifier: GO:0048370
Synonyms: lateral plate mesoderm biosynthesis; lateral plate mesoderm formation
Parent terms: is a mesoderm formation; part of lateral mesoderm morphogenesis
